Cell type: CD8 T cells, Pancreas
Species: Mus musculus
Database: singleCellBase
Subtypes: CD8_s2; CD8_s3; CD8_s4; CD8_s5; CD8_s6; CD8_s7; CD8_s8; CD8+ T cells
Papers: Single-cell RNA sequencing reveals compartmental remodeling of tumorinfiltrating immune cells induced by antiCD47 targeting in pancreatic cancer | CCL5 mediates CD40-driven CD4+ T cell tumor infiltration and immunity | The Gustatory Sensory G-Protein GNAT3 Suppresses Pancreatic Cancer Progression in Mouse | Regulatory T cell depletion alters the tumor microenvironment and accelerates pancreatic carcinogenesis
Tissue: Pancreas

Markers, PMID 31771616 (3):
- Ifit2 (interferon-induced protein with tetratricopeptide repeats 2)
- Ly6c2 (lymphocyte antigen 6 family memberC2)
- Mx1 (MX dynamin-like GTPase 1)

Markers, PMID 31771616 (3):
- Rflnb (refilin B)
- Ccr7 (C-C motif chemokine receptor 7)
- Sell (selectin, lymphocyte)

Markers, PMID 31771616 (2):
- Ing2 (inhibitor of growth family, member 2)
- Pim3 (Pim3, proto-oncogene, serine/threonine kinase)

Markers, PMID 31771616 (2):
Gzmk, Tox

Markers, PMID 31771616 (4):
- Gzmc (granzyme C)
- Gzmd (granzyme D)
- Gzmf (granzyme F)
- Prf1 (perforin 1 (pore forming protein))

Markers, PMID 31771616 (3):
- Cxcr3 (C-X-C motif chemokine receptor 3)
- Il18r1 (interleukin 18 receptor 1)
- Serpinb1a (serine (or cysteine) peptidase inhibitor, clade B, member 1a)

Markers, PMID 31771616 (4):
Apoe, C1qa, C1qc, Lgmn

Markers, PMID 32324594 (3):
Ccl5, Cd8b1, Gzmk

Markers, PMID 32882403 (4):
Cd3e Cd8a Nkg7 Ptprc

Markers, PMID 31911451 (4):
Cd3e, Cd8a, Nkg7, Ptprc
